Organism: Homo sapiens
Source: Harmonizome dataset HPO Gene-Disease Associations
Set type: phenotype
Association: gene-phenotype associations by mapping disease genes to disease phenotypes
Measurement: association by data aggregation

Genes (19):
AGXT, GJA5, CTNNA3, SCN4B, PTPN11, SCN1B, GPD1L, EMD, DMPK, KCNJ5, GYG1, SLC25A20, LMNA, GJA1, TRPM4, PRKAG2, POMT2, MYOZ2, SCN5A

Gene set: abnormal atrioventricular conduction
Link: http://compbio.charite.de/hpoweb/showterm?id=HP:0005150
